# spindle pole centrosome

Organism: Caenorhabditis elegans
Source: Gene Ontology annotations
Aspect: cellular component
Evidence codes: IBA biological aspect of ancestor; IDA direct assay

A centrosome from which one pole of a mitotic or meiotic spindle is organized.

Genes annotated directly (5):
- air-1 (Aurora kinase): located in, IDA PMID:16054030
- C54G6.2 (C-CAP/cofactor C-like domain-containing protein;TBCC domain-containing protein 1): is active in, IBA
- top-1 (DNA topoisomerase 1): located in, IDA PMID:11318873
- tpxl-1 (TPX2 domain-containing protein): located in, IDA PMID:16054030
- ubxn-2 (SEP domain-containing protein;UBX domain-containing protein;UBX domain-containing protein 2): located in, IDA (existence overlaps mitotic metaphase; existence overlaps mitotic anaphase; existence overlaps mitotic telophase) PMID:23649807

Identifier: GO:0031616
Parent terms: is a centrosome; part of spindle pole
